intracellular distribution of mitochondria
Xenopus tropicalis, Gene Ontology annotations

Any process that establishes the spatial arrangement of mitochondria within the cell.

Identifier: GO:0048312
Synonyms: mitochondria positioning within cell; mitochondrion positioning within cell
Parent terms: is a mitochondrion distribution
Aspect: biological process
Evidence codes: IBA biological aspect of ancestor; ISS sequence or structural similarity

Genes annotated directly (3):
- cluh (clustered mitochondria (cluA/CLU1) homolog): acts upstream of or within, ISS | involved in, IBA
- dnm1l (dynamin 1-like): involved in, IBA
- LOC100496989 (clustered mitochondria protein homolog): involved in, IBA
